# phosphotransferase activity, alcohol group as acceptor

Organism: Candida albicans SC5314
Source: Gene Ontology annotations
Aspect: molecular function
Evidence codes: IEA electronic annotation

Catalysis of the transfer of a phosphorus-containing group from one compound (donor) to an alcohol group (acceptor).

Genes annotated directly: enables, IEA (7):
GLK4, CAALFM_C305300CA, PIKA, CAALFM_C402620CA, PIKALPHA, GLK1, GUT1

Further genes annotated to more specific terms (164):
CLN3, PKH3, KCS1, CAALFM_CR07700WA, NPR1, CAALFM_C702220CA, YAK1, CDC15, CLG1, RIO2, SHA3, PHO85, CAALFM_C110950CA, YPK1, PAN3, STE11, HRR25, XKS1, CDC6, SWE1, MSS4, SKY1, ERG12, PRK1, SLN1,
AKL1, CAALFM_C110280CA, CAALFM_C106360WA, MET14, PFK26, CAALFM_CR03740CA, CAALFM_C302260CA, CAALFM_C503150WA, CAALFM_CR08550WA, CAALFM_C202290CA, CAALFM_C306110CA, CAALFM_C602160WA, CAALFM_C105370CA, KIN28, ADO1, LIG1, CAALFM_C210700CA, CMK1, FPK1, HOG1, CAALFM_C301570WA, SKY2, CKA2, GCN2, GAL1,
TPK2, SSK2, TOR1, CAK1, CWR1, PKC1, CAALFM_C107640CA, URK1, CAALFM_C602980CA, CAALFM_C200790CA, CBK1, CCN1, CAALFM_C208380CA, CDC7, RCK2, YCK2, RBK1, ENV7, CAALFM_CR04230WA, HXK1, CEK1, YPD1, FRK1, MKK2, MEC1,
DUN1, ATG1, KIN3, KSP1, CAALFM_CR06450WA, SNF1, YCK22, ARO1, CAALFM_C103470CA, MKC1, PFK1, IPK1, CAALFM_C203760CA, RIM11, CDC19, CAALFM_C602190CA, HSL1, CST20, PRR2, CAALFM_C302690CA, RIM111, DAK2, RTK1, RAD53, STT4,
CAALFM_C204340CA, GIN4, LCB4, CRK1, SSN3, IRE1, PKH2, CAALFM_C601750CA, TPK1, CHK1, CAALFM_CR06040WA, CAALFM_C207530CA, PTK2, MPS1, CAALFM_C701320WA, BUB1, CAALFM_C210060CA, ERG8, TEL1, PDK2, RIM15, CAALFM_C111080WA, CAALFM_C104780CA, KIN2, PBS2,
CKA1, CEK2, HGC1, BUD16, BUD32, CDC28, HST7, KNS1, POS5, VPS15, TPT1, FAB1, BCK1, CDC5, CAALFM_C303840CA, DBF4, CAALFM_C105980WA, CSK1, FUN31, CAALFM_C300790WA, CAALFM_C102320CA, IPL1, CAALFM_C505130CA, HRK1, DBF2,
CMK2, NIK1, HXK2, THI20, MOB2, POM1, IME2, IPK2, CAALFM_C701230CA, CLA4, PFK2, SAK1, SCH9, VPS34

Identifier: GO:0016773
Parent terms: is a transferase activity, transferring phosphorus-containing groups
Child terms with annotated genes: tRNA 2'-phosphotransferase activity (1); NAD+ kinase activity (2); adenylylsulfate kinase activity (1); choline kinase activity (1); dephospho-CoA kinase activity (2); ATP-dependent diacylglycerol kinase activity (1); dolichol kinase activity (1); ethanolamine kinase activity (2); galactokinase activity (1); glycerol kinase activity (1); glycerone kinase activity (1); hexokinase activity (4); mevalonate kinase activity (2); pantothenate kinase activity (1); protein kinase activity (116); pyruvate kinase activity (1); ribokinase activity (1); shikimate kinase activity (1); D-xylulokinase activity (1); phosphofructokinase activity (6); pyridoxal kinase activity (2); sphingosine kinase activity (1); riboflavin kinase activity (1); hydroxymethylpyrimidine kinase activity (1); D-ribulokinase activity (2); nucleoside kinase activity (2); NADH kinase activity (1); LPPG:FO 2-phospho-L-lactate transferase activity (1); gluconokinase activity (1); ribosylnicotinamide kinase activity (1); polynucleotide 5'-hydroxyl-kinase activity (4); inositol tetrakisphosphate kinase activity (2); inositol trisphosphate kinase activity (2); phosphatidylinositol kinase activity (6); nicotinate riboside kinase activity (1); inositol pentakisphosphate kinase activity (1)
